cerebral degeneration
Homo sapiens, Harmonizome dataset DISEASES Curated Gene-Disease Association Evidence Scores

Set type: disease
Association: gene-disease associations by integrating evidence from manual literature curation
Measurement: association by literature curation

Genes (28):
- ABCD1 (ATP binding cassette subfamily D member 1)
- AIMP1 (aminoacyl tRNA synthetase complex interacting multifunctional protein 1)
- ARSA (arylsulfatase A)
- ARSB (arylsulfatase B)
- ASPA (aspartoacylase)
- EIF2B1 (eukaryotic translation initiation factor 2B subunit alpha)
- EIF2B2 (eukaryotic translation initiation factor 2B subunit beta)
- EIF2B3 (eukaryotic translation initiation factor 2B subunit gamma)
- EIF2B4 (eukaryotic translation initiation factor 2B subunit delta)
- EIF2B5 (eukaryotic translation initiation factor 2B subunit epsilon)
- FA2H (fatty acid 2-hydroxylase)
- GALC (galactosylceramidase)
- GFAP (glial fibrillary acidic protein)
- GJC2 (gap junction protein gamma 2)
- GLB1 (galactosidase beta 1)
- GM2A (ganglioside GM2 activator)
- HEXA (hexosaminidase subunit alpha)
- HEXB (hexosaminidase subunit beta)
- HSPD1 (heat shock protein family D (Hsp60) member 1)
- HYCC1 (hyccin PI4KA lipid kinase complex subunit 1)
- LMNB1 (lamin B1)
- NOTCH3 (notch receptor 3)
- PLP1 (proteolipid protein 1)
- POLG (DNA polymerase gamma, catalytic subunit)
- POLR3A (RNA polymerase III subunit A)
- POLR3B (RNA polymerase III subunit B)
- PSAP (prosaposin)
- SUMF1 (sulfatase modifying factor 1)
